Organism: Escherichia coli K-12
Source: Gene Ontology annotations
Aspect: biological process
Evidence codes: EXP inferred from experiment; IBA biological aspect of ancestor; IDA direct assay; IEA electronic annotation; IMP mutant phenotype

Genes annotated directly (18):
- arcA (DNA-binding transcriptional dual regulator ArcA): acts upstream of or within, IDA PMID:1512197 | involved in, IEA
- baeS (sensor histidine kinase BaeS): involved in, IBA
- basR (DNA-binding transcriptional dual regulator BasR): acts upstream of or within, IDA PMID:15522865 | involved in, IEA
- btsR (DNA-binding transcriptional dual regulator BtsR): acts upstream of or within, IDA PMID:22685278 | involved in, IEA
- CheA(L): acts upstream of or within, IDA PMID:2558046
- cheY (chemotaxis protein CheY): involved in, IDA PMID:21642453; IEA; IBA
- dcuR (DNA-binding transcriptional activator DcuR): acts upstream of or within, IDA PMID:12167640 | involved in, IEA
- dcuS (sensor histidine kinase DcuS): acts upstream of or within, IDA PMID:12167640 | involved in, IEA
- dpiA (DNA-binding transcriptional dual regulator DpiA): acts upstream of or within, IDA PMID:18997424; IDA PMID:19202292 | involved in, IEA
- envZ (sensor histidine kinase EnvZ): acts upstream of or within, IDA PMID:2558046
- glrR (DNA-binding transcriptional activator GlrR): acts upstream of or within, IMP PMID:19843219 | involved in, IEA
- ompR (DNA-binding transcriptional dual regulator OmpR): acts upstream of or within, IDA PMID:2558046 | involved in, IEA
- rcsC (histidine kinase RcsC): acts upstream of or within, IDA PMID:11309126 | involved in, IEA; IBA
- rcsD (RcsD phosphotransferase): acts upstream of or within, IMP PMID:11309126 | involved in, IEA; IBA
- torS (sensor histidine kinase TorS): acts upstream of or within, IMP PMID:9135110 | involved in, IEA; IBA
- uhpC (inner membrane protein sensing glucose-6-phosphate): acts upstream of or within, IMP PMID:1569007; EXP PMID:8349544
- uvrY (DNA-binding transcriptional activator UvrY): acts upstream of or within, IDA PMID:11022030 | involved in, IEA
- zraR (DNA-binding transcriptional activator ZraR): acts upstream of or within, IDA PMID:15522865 | involved in, IEA

Genes annotated directly: involved in, IEA; IBA (9):
arcB, barA, basS, cusS, dpiB, evgS, hprS, phoQ, qseC

Genes annotated directly: involved in, IEA (41):
- atoC (DNA-binding transcriptional activator/ornithine decarboxylase inhibitor AtoC)
- atoS (sensor histidine kinase AtoS)
- baeR (DNA-binding transcriptional activator BaeR)
- btsS (high-affinity pyruvate receptor)
- cadC (DNA-binding transcriptional activator CadC)
- cheB (protein-glutamate methylesterase/protein glutamine deamidase)
- cpxA (sensor histidine kinase CpxA)
- cpxR (DNA-binding transcriptional dual regulator CpxR)
- creB (DNA-binding transcriptional regulator CreB)
- creC (sensory histidine kinase CreC)
- cusR (DNA-binding transcriptional activator CusR)
- evgA (DNA-binding transcriptional activator EvgA)
- fimZ (LuxR family transcriptional regulator FimZ)
- glnG (DNA-binding transcriptional dual regulator NtrC)
- glnL (protein histidine kinase NtrB)
- hprR (DNA-binding transcriptional dual regulator HprR)
- igaA
- kdpD (sensor histidine kinase KdpD)
- kdpE (DNA-binding transcriptional dual regulator KdpE)
- narL (DNA-binding transcriptional dual regulator NarL)
- narP (DNA-binding transcriptional dual regulator NarP)
- narQ (sensor histidine kinase NarQ)
- narX (sensor histidine kinase NarX)
- norR (DNA-binding transcriptional dual regulator NorR)
- phoB (DNA-binding transcriptional dual regulator PhoB)
- phoP (DNA-binding transcriptional dual regulator PhoP)
- phoR (sensor histidine kinase PhoR)
- prpR (DNA-binding transcriptional dual regulator PrpR)
- pyrR (DNA-binding transcriptional activator PyrR)
- pyrS (sensor histidine kinase PyrS)
- qseB (DNA-binding transcriptional activator QseB)
- rcsB (DNA-binding transcriptional activator RcsB)
- rssB (regulator of RpoS)
- rstA (DNA-binding transcriptional regulator RstA)
- rstB (sensor histidine kinase RstB)
- torR (DNA-binding transcriptional dual regulator TorR)
- uhpA (DNA-binding transcriptional activator UhpA)
- uhpB (sensor histidine kinase UhpB)
- ygeH (putative transcriptional regulator YgeH)
- yqeI (putative transcriptional regulator YqeI)
- zraS (sensor histidine kinase ZraS)

Complexes and other annotated entities (1):
- Chemotaxis phosphorelay complex CheA-CheY: involved in, IDA PMID:21642453

Further genes annotated to more specific terms (1):
- glrK (histidine kinase GlrK)

GO term: phosphorelay signal transduction system
A conserved series of molecular signals found in prokaryotes and eukaryotes; involves autophosphorylation of a histidine kinase and the transfer of the phosphate group to an aspartate that then acts as a phospho-donor to response regulator proteins.
Identifier: GO:0000160
Synonyms: histidyl-aspartyl phosphorelay
Parent terms: is a intracellular signal transduction
Child terms with annotated genes: osmosensory signaling via phosphorelay pathway (2)
